Organism: Nakaseomyces glabratus CBS 138
Source: Gene Ontology annotations
Aspect: molecular function
Evidence codes: IEA electronic annotation

Genes annotated directly (1):
- TBF1 (Tbf1p): enables, IEA

GO term: double-stranded telomeric DNA binding
Binding to double-stranded telomere-associated DNA.
Identifier: GO:0003691
Parent terms: is a double-stranded DNA binding; is a telomeric repeat DNA binding
